FIS1
Homo sapiens, miEAA, NPInter mature

microRNAs (14):
- hsa-miR-1185-5p
- hsa-miR-1207-3p
- hsa-miR-1266-5p
- hsa-miR-185-3p
- hsa-miR-186-3p
- hsa-miR-1909-3p
- hsa-miR-3175
- hsa-miR-330-3p
- hsa-miR-423-3p
- hsa-miR-4257
- hsa-miR-483-3p
- hsa-miR-486-3p
- hsa-miR-505-3p
- hsa-miR-939-5p
